# pyridoxal phosphatase activity (GO:0033883)

Organism: Mus musculus
Source: miEAA, GO Annotations indirect mature

microRNAs (4):
- mmu-miR-181b-5p
- mmu-miR-190a-5p
- mmu-miR-122-5p
- mmu-miR-1264-3p
